Organism: Mus musculus
Source: Enrichr library ESCAPE
Set type: gene sets from embryonic stem cell studies: binding targets, perturbation responses, interactions and screen hits
Resource: http://www.maayanlab.net/ESCAPE/

Genes (92):
Nfrkb Brwd1 Chd1 Creb1 H3c6 Trim33 Nudc Cubn Hcfc1 Xrcc6 Rfx2 P4ha1 H2bc26 Zfhx3 Amotl2 Asf1a Nfyc Xrcc1 Dnaja1 Hira Kdm1a Tfeb Chd4 Zbtb10 Lig3
Ifi202b Zscan4b Matr3 Cabin1 Hells Zbtb2 Tfe3 Ubn2 Hdac1 Ctbp1 Cul4b Ogt Chd5 Ppp2r1a Dnmt3a Smarca4 Mta2 Rpa1 Psmb6 Ino80 Sall3 Xrcc5 Cad Top2a Sall1
Gatad2a H4c2 Msh6 Jade1 Smarca5 Kat7 Hnrnpab Mitf Hnrnpl Sp1 Kpna3 Zfp219 Parp1 Kpna2 Supt16 Zic2 Actl6a Trim24 Acin1 Mta1 Ttf2 Mta3 Klf4 Sall4 Zbtb43
Dnmt3l Ddb1 Hnrnpu Ssrp1 Rcor2 Chd3 Zfp513 Dhx9 Mbd3 Atf2 Arid3b Zfp217 Rpa3 Ctbp2 Gatad2b Emd Smarcc1

Set: Protein POU5F1-20362542
Study: PMID:20362542
